microRNA set: IGLC7
Species: Homo sapiens
Database: miEAA, miRTarBase mature

microRNAs (1):
- hsa-miR-335-5p
